steroid sulfotransferase activity
Homo sapiens, Gene Ontology annotations

Catalysis of the reaction: 3'-phosphoadenosine 5'-phosphosulfate + a phenolic steroid = adenosine 3',5'-bisphosphate + steroid O-sulfate.

Identifier: GO:0050294
Synonyms: steroid sulphotransferase activity
Parent terms: is a sulfotransferase activity
Aspect: molecular function
Evidence codes: IDA direct assay; IEA electronic annotation; IMP mutant phenotype

Genes annotated directly (5):
- SULT1A1 (sulfotransferase family 1A member 1): enables, IDA PMID:16221673; IEA
- SULT1C4 (sulfotransferase family 1C member 4): enables, IEA
- SULT1E1 (sulfotransferase family 1E member 1): enables, IDA PMID:11884392; IDA (has input 17beta-estradiol) PMID:23207770; IEA
- SULT2A1 (sulfotransferase family 2A member 1): enables, IDA PMID:23207770; IMP PMID:29671343
- SULT2B1 (sulfotransferase family 2B member 1): enables, IDA PMID:12145317; IDA PMID:12923182; IDA PMID:9799594
